Organism: Homo sapiens
Source: Enrichr library ENCODE TF ChIP-seq 2015 (part 1 of 2)
Set type: target genes near binding peaks of a transcription factor in ChIP experiments
Resource: http://genome.ucsc.edu/ENCODE/downloads.html

Genes (4719):
AAA1, AAGAB, AAMP, AAR2, AARSD1, AASDH, ABCA11P, ABCA15P, ABCA17P, ABCA7, ABCA8, ABCB7, ABCB8, ABCC10, ABCD2, ABCD4, ABCF2, ABCF3, ABHD13, ABHD18, ABHD2, ABHD3, ABHD4, ABHD8, ABI2,
ABT1, ACAA1, ACAA2, ACAD9, ACADSB, ACAT1, ACBD3, ACBD5, ACBD6, ACCS, ACD, ACLY, ACOT13, ACOX1, ACOXL, ACSL3, ACTB, ACTG1, ACTL6A, ACTR3C, ADAM10, ADAM22, ADAM28, ADAT2, ADGRD1,
ADGRE3, ADGRG5, ADGRL2, ADGRV1, ADHFE1, ADI1, ADK, ADNP, ADNP2, ADO, ADPRM, ADPRS, ADSS2, AFAP1-AS1, AFDN-DT, AFF4, AFG1L, AFG2B, AFMID, AFTPH, AGA, AGBL3, AGBL5, AGFG1, AGGF1,
AGL, AGPAT5, AGPS, AGTPBP1, AGTRAP, AHI1, AHI1-DT, AIP, AIRIM, AK9, AKAP8, AKAP8L, AKAP9, AKIRIN1, AKR1A1, AKR1B1, AKR1B15, AKT1S1, ALAS1, ALDH4A1, ALDOA, ALG1, ALG10, ALG10B, ALG11,
ALG13, ALG14, ALG5, ALG8, ALG9, ALKBH1, ALKBH4, ALKBH5, ALKBH8, ALS2, AMACR, AMD1, AMDHD2, AMZ2, AMZ2P1, ANAPC10, ANAPC11, ANAPC13, ANAPC15, ANAPC16, ANAPC2, ANAPC4, ANGEL1, ANGEL2, ANGPTL6,
ANK2, ANKMY1, ANKMY2, ANKRD12, ANKRD13A, ANKRD13C-DT, ANKRD20A1, ANKRD20A2P, ANKRD20A3P, ANKRD20A4P, ANKRD34A, ANKRD36, ANKRD39, ANKRD44, ANKRD46, ANLN, ANO8, ANO9, ANP32B, ANP32E, ANTXR2, ANXA1, ANXA2, ANXA4, AOPEP,
AP1B1, AP1G1, AP1S3, AP2A2, AP2B1, AP2M1, AP2S1, AP3D1, AP4M1, AP5M1, AP5S1, APBA3, APBB3, APC, APEH, APEX1, APLF, APMAP, APOBEC3B, APOL6, APOLD1, APOO, APOOL, APRT, APTX,
AQP11, AQP7P1, AQP7P3, AQR, ARAF, ARB2A, ARFGAP2, ARFGEF2, ARFIP1, ARFIP2, ARFRP1, ARHGAP18, ARHGAP25, ARHGAP30, ARHGAP31, ARHGAP4, ARHGAP45, ARHGAP9, ARHGEF2, ARHGEF35, ARHGEF39, ARHGEF5, ARID1A, ARID4B, ARK2N,
ARL14EP, ARL15, ARL16, ARL6, ARL6IP1, ARL6IP6, ARL8B, ARMC1, ARMC10, ARMC8, ARMCX3, ARMCX6, ARPC3, ARPC4, ARPC4-TTLL3, ARPC5, ARPC5L, ARRB2, ARRDC2, ARSG, ARV1, ASAH1, ASB1, ASB3, ASB7,
ASB8, ASCC3, ASF1A, ASH1L, ASNS, ASPH, ASPSCR1, ASXL1, ATAD1, ATAD2, ATF1, ATF2, ATF3, ATF6, ATF6B, ATF7, ATF7IP2, ATG10, ATG101, ATG13, ATG16L1, ATG16L2, ATG2B, ATG4A, ATG4B,
ATG4C, ATG5, ATIC, ATL2, ATL3, ATOX1, ATP10D, ATP13A1, ATP1A1, ATP23, ATP2C1, ATP5F1A, ATP5F1D, ATP5F1E, ATP5IF1, ATP5MF, ATP5MF-PTCD1, ATP5MJ, ATP5MK, ATP5PD, ATP5PO, ATP6V0A1, ATP6V0C, ATP6V0E1, ATP6V1C1,
ATP6V1D, ATP6V1G1, ATP6V1H, ATP7A, ATP8A1, ATPAF1, ATPSCKMT, ATR, ATRX, ATXN2, ATXN7L1, AUH, AURKAIP1, AVL9, AXIN2, AZI2, AZIN1, B3GALT4, B3GAT3, B4GALNT1, B4GALT4, B4GALT7, B9D2, BABAM2, BAG2,
BAG4, BAIAP2, BAK1, BAMBI, BANK1, BAP1, BASP1, BATF2, BBS1, BBS2, BBS5, BBS7, BBX, BCAS2, BCAS4, BCCIP, BCDIN3D, BCKDHA, BCL10, BCL2A1, BCL2L11, BCL2L13, BCL3, BCL6, BCL9,
BCLAF1, BCO2, BCR, BCRP3, BCS1L, BDP1, BEND3, BET1, BET1L, BEX2, BEX4, BFAR, BHLHE22, BHLHE40, BICDL3P, BICRA, BID, BIN1, BIN2, BIN3, BIRC2, BIRC3, BIRC5, BIRC6, BIVM,
BLK, BLNK, BLOC1S4, BLOC1S5, BLOC1S5-TXNDC5, BLOC1S6, BMPR2, BMS1P4, BNIP1, BNIP2, BNIP3, BNIP3L, BOD1L1, BOLA2, BOLA2B, BOLA3, BOLA3-DT, BORCS5, BPNT1, BRAT1, BRCA1, BRD3OS, BRD9, BRF2, BRI3BP,
BRIP1, BRK1, BRMS1, BRMS1L, BRWD1, BSCL2, BST2, BTBD1, BTBD10, BTBD8, BTF3, BTG3, BTN2A2, BUB1B, BUB3, BUD13, BUD23, BUD31, BYSL, BZW1, BZW2, C10orf71, C11ORF48, C11orf58, C11orf65,
C12orf43, C12orf57, C12orf60, C15orf61, C16orf54, C17orf75, C18ORF21, C18orf32, C19orf47, C19orf73, C1D, C1GALT1C1, C1orf35, C1orf74, C1RL, C20orf96, C21orf91, C22orf23, C2orf15, C2orf76, C2orf78, C5AR1, C5orf15, C5orf22, C6orf120,
C6orf52, C6orf62, C6orf89, C7orf25, C8orf76, C9orf40, C9orf85, CA8, CAAP1, CAB39L, CABLES1, CABYR, CACUL1, CACYBP, CAGE1, CAHM, CALCRL, CALM1, CALM2, CALM3, CALN1, CALU, CAMK1D, CAMK4, CAMLG,
CAMP, CAMTA2, CANT1, CAPNS1, CAPZA2, CARD16, CARS1, CASC3, CASP2, CASP3, CASP4, CASP8, CASP9, CATSPERE, CATSPERG, CBFA2T3, CBR4, CBX1, CBY1, CBY2, CC2D1B, CCAR1, CCDC102B, CCDC106, CCDC116,
CCDC117, CCDC12, CCDC121, CCDC13, CCDC134, CCDC137, CCDC138, CCDC144A, CCDC144BP, CCDC144CP, CCDC148, CCDC15, CCDC163, CCDC169, CCDC169-SOHLH2, CCDC174, CCDC184, CCDC191, CCDC22, CCDC28A, CCDC28B, CCDC32, CCDC47, CCDC50, CCDC51,
CCDC57, CCDC71L, CCDC82, CCDC85C, CCDC86, CCDC88A, CCDC88B, CCDC88C, CCDC9, CCDC90B, CCDC93, CCL3, CCM2, CCNA2, CCNB1, CCNB1IP1, CCNB2, CCND2, CCND3, CCNH, CCNL1, CCNT1, CCP110, CCPG1, CCR1,
CCT2, CCT3, CCT4, CCT5, CCT6B, CCT7, CD101, CD109, CD164, CD22, CD244, CD28, CD2BP2, CD300LB, CD320, CD37, CD38, CD47, CD48, CD55, CD58, CD68, CD69, CD70, CD72,
CD74, CD79A, CD80, CD86, CD96, CD99P1, CDADC1, CDC123, CDC20, CDC20B, CDC23, CDC25A, CDC25C, CDC26, CDC37, CDC37L1, CDC42, CDC42SE1, CDC45, CDC5L, CDC73, CDCA5, CDCA7, CDCA7L, CDCA8,
CDHR1, CDIN1, CDIP1, CDIPT, CDK11A, CDK11B, CDK16, CDK2AP2, CDK4, CDK5RAP1, CDK6, CDK9, CDKAL1, CDKN2C, CDNF, CDON, CDPF1, CDT1, CEBPZ, CELF1, CELSR3, CENATAC, CENPC, CENPE, CENPH,
CENPK, CENPN, CENPP, CENPQ, CENPW, CEP120, CEP135, CEP290, CEP295, CEP63, CEP68, CEP76, CEP83, CERS5, CERS6, CERT1, CES2, CES3, CETN3, CFAP119, CFAP126, CFAP210, CFAP251, CFAP263, CFAP276,
CFAP298, CFAP410, CFAP418, CFAP43, CFAP61, CFAP68, CFAP69, CFAP77, CFAP91, CFL1, CGAS, CGGBP1, CGRRF1, CHCHD1, CHCHD10, CHCHD5, CHD4, CHD6, CHD8, CHD9, CHEK2, CHERP, CHIC2, CHM, CHMP1B,
CHMP2B, CHMP3, CHMP7, CHRAC1, CHST11, CIAO1, CIAO2A, CIAO2B, CIAO3, CIAPIN1, CIMAP1C, CIMAP3, CINP, CIP2A, CIRSR, CISH, CITED2, CKAP2L, CKB, CKLF, CKLF-CMTM1, CLCN5, CLCN6, CLCN7, CLDN7,
CLEC16A, CLEC17A, CLEC2D, CLEC7A, CLECL1, CLHC1, CLIC2, CLIC4, CLN3, CLN5, CLNS1A, CLPB, CLPP, CLSTN3, CLTA, CLTB, CLTC, CMC1, CMC2, CMPK2, CMTM3, CMTM6, CMTR1, CNBP, CNDP2,
CNIH1, CNN2, CNNM2, CNOT10, CNOT11, CNOT2, CNOT4, CNOT6, CNOT7, CNPY3, CNTROB, COA4, COA5, COA7, COA8, COASY, COG2, COG3, COG6, COG8, COL19A1, COMMD4, COMMD6, COMMD8, COPB1,
COPE, COPG1, COPS2, COPS3, COPS4, COPS5, COPS7A, COPS7B, COPS9, COQ10B, COQ2, COQ8A, COQ9, CORO7, CORO7-PAM16, COX10, COX11, COX14, COX16, COX18, COX4I1, COX5A, COX6A1, COX6B1, COX7B,
COX8A, COXFA4L3, CPEB2, CPEB3, CPNE1, CPNE8, CPQ, CPSF1, CPSF2, CPSF3, CR1L, CRACR2A, CRBN, CRCP, CREB1, CREBRF, CREBZF, CRELD1, CREM, CRLF2, CRLS1, CRTC2, CRY2, CRYBB2P1, CRYM,
CRYZ, CRYZL1, CS, CSE1L, CSF1, CSGALNACT2, CSKMT, CSNK1A1, CSNK1G3, CSNK2A1, CSPP1, CSRNP1, CSRNP2, CSTF1, CSTF2T, CSTF3, CTDSP2, CTDSPL2, CTNNA3, CTNNB1, CTNNBL1, CTSB, CTSC, CTSD, CTSO,
CTSZ, CTTNBP2NL, CTU1, CTU2, CUEDC1, CUEDC2, CUL2, CUL4A, CUL7, CUTA, CWC15, CWC25, CWC27, CWF19L2, CXCR4, CXCR5, CXorf58, CXXC4, CXXC5, CYB561A3, CYB561D1, CYB561D2, CYB5A, CYB5B, CYB5R4,
CYB5R5, CYBA, CYBB, CYBC1, CYBRD1, CYP1B1, CYP4F11, CYREN, CYSLTR1, CYSTM1, CYTH2, CYTH4, CYTIP, DAAM1, DAD1, DANCR, DAP, DAP3, DAZAP2, DBI, DBNL, DBP, DBT, DCAF10, DCAF12,
DCAF16, DCAKD, DCDC1, DCK, DCLRE1A, DCLRE1C, DCP1A, DCP2, DCPH1, DCTN5, DCTN6, DCUN1D3, DCUN1D5, DDA1, DDB1, DDHD2, DDI2, DDIAS, DDIT3, DDIT4, DDX1, DDX10, DDX11L10, DDX11L2, DDX12P,
DDX17, DDX18, DDX19A, DDX20, DDX23, DDX24, DDX27, DDX39A, DDX46, DDX47, DDX52, DDX54, DDX55, DDX59, DDX6, DDX60, DECR1, DEF6, DELE1, DENND1B, DENND2D, DENND4A, DENND4B, DEPDC1B, DEPDC5,
DEPP1, DERL1, DERL3, DESI1, DFFB, DGAT1, DGAT2, DGCR6L, DGKE, DGUOK, DHDDS, DHFR, DHODH, DHRS13, DHRS2, DHRS7, DHX29, DHX34, DHX35, DHX36, DHX38, DHX40, DHX58, DIAPH1, DIAPH3,
DIP2B, DIPK2A, DIS3L2, DISP3, DLD, DLEU1, DLGAP1-AS1, DLL4, DLST, DLX1, DMAC2, DMAP1, DNAAF1, DNAAF2, DNAAF3, DNAAF6, DNAAF8, DNAH6, DNAH7, DNAI3, DNAJA1, DNAJA2, DNAJB1, DNAJB14, DNAJB6,
DNAJB9, DNAJC11, DNAJC13, DNAJC14, DNAJC16, DNAJC17, DNAJC19, DNAJC24, DNAJC28, DNAJC7, DNAJC8, DNAJC9, DNAJC9-AS1, DNAL1, DNASE1L1, DNASE2, DNM1L, DNM1P41, DNMBP, DNMT1, DNMT3A, DNTTIP2, DOCK10, DOCK2, DOCK8,
DOHH, DOK3, DOLK, DOP1A, DORIP1, DOT1L, DPAGT1, DPH1, DPH2, DPH5, DPH7, DPM1, DPP3, DPP8, DPP9, DPY19L4, DQX1, DRAM1, DRAM2, DRAP1, DRC10, DRC3, DRC9, DRG1, DRG2,
DROSHA, DSCC1, DSCR4, DSCR8, DSTN, DSTYK, DTL, DTNA, DTWD1, DTWD2, DUS1L, DUS2, DUSP18, DUSP2, DUSP3, DUSP4, DUSP5, DUT, DUX4, DUX4L2, DUX4L3, DUX4L4, DUX4L5, DUX4L6, DUX4L7,
DUX4L8, DVL2, DXO, DYM, DYNC1H1, DYNC1LI1, DYNC2I1, DYNC2I2, DYNLL1, DYNLT1, DYNLT2, DYNLT2B, DYNLT3, DZIP3, E2F7, E2F8, E4F1, EAF2, EARS2, EBI3, EBPL, ECD, ECE1, ECHDC1, ECHDC2,
ECI1, ECSIT, EDARADD, EDC3, EDEM1, EDF1, EDRF1, EED, EEF1A1, EEF1AKMT1, EEF1D, EEF1G, EEF2, EEFSEC, EEPD1, EFCAB11, EFCAB13, EFCAB7, EFHC1, EFL1, EFNA4, EFR3A, EGFEM1P, EGR1, EGR4,
EHD1, EHD3, EI24, EID1, EID2, EID2B, EIF1, EIF1AD, EIF1B, EIF2A, EIF2B3, EIF2B4, EIF2D, EIF3B, EIF3D, EIF3E, EIF3H, EIF3I, EIF3J, EIF3L, EIF4A1, EIF4A2, EIF4E2, EIF4G2, EIF5,
EIF5B, EIF6, EIPR1, ELAC1, ELAC2, ELF1, ELK1, ELMOD2, ELMOD3, ELOC, ELOVL1, ELOVL5, ELOVL6, ELP1, ELP3, ELP6, EMC1, EMC10, EMC2, EMC3, EMC4, EMC8, EMG1, ENDOD1, ENDOG,
ENGASE, ENKUR, ENO1, ENTPD4, ENTPD6, ENTR1, ENTREP3, ENY2, EOLA1, EOLA2, EPB41L2, EPB41L4A-AS1, EPB41L5, EPC1, EPC2, EPCIP-AS1, EPG5, EPHB1, EPM2A, EPN1, EPRS1, ERAP1, ERBB2, ERBIN, ERCC3,
ERCC5, ERCC6, ERCC6L2, ERG28, ERGIC2, ERI1, ERI2, ERLEC1, ERLIN1, ERLIN2, ERMARD, ERMP1, ERO1B, ERP29, ERRFI1, ERV3-1, ESCO1, ESD, ESPL1, ESYT1, ESYT2, ETF1, ETFB, ETFRF1, ETV2,
ETV7, EVI5, EWSR1, EXD3, EXOC4, EXOC5, EXOC6B, EXOSC1, EXOSC3, EXOSC4, EXOSC6, EXOSC8, EXOSC9, EXPH5, EYA3, EZH2, EZR, F8A1, F8A2, F8A3, FAAH2, FAAP100, FAAP24, FABP5P3, FADD,
FADS1, FAF2, FAH, FAHD1, FAHD2A, FAM110A, FAM114A2, FAM131A, FAM133B, FAM138A, FAM138B, FAM138C, FAM138F, FAM151B, FAM156A, FAM162A, FAM167A, FAM168B, FAM171B, FAM182B, FAM185A, FAM216A, FAM219A, FAM227B, FAM24B,
FAM24B-CUZD1, FAM27B, FAM27C, FAM32A, FAM43A, FAM47E, FAM53C, FAM86B1, FAM86B2, FAM86C1P, FAM86FP, FAM86HP, FAM8A1, FAN1, FANCC, FANCD2, FANCG, FANCI, FANCL, FANCM, FAR1, FARSA, FARSB, FAS, FASN,
FASTK, FASTKD1, FASTKD3, FASTKD4, FASTKD5, FAU, FBL, FBXL12, FBXL13, FBXL14, FBXL3, FBXL5, FBXL8, FBXL9P, FBXO10, FBXO24, FBXO28, FBXO31, FBXO33, FBXO34, FBXO4, FBXO42, FBXO46, FBXO6, FBXO7,
FBXW11, FBXW2, FBXW5, FCER2, FCGR2A, FCHSD2, FCRL5, FCRLA, FDFT1, FDPS, FDX1, FDX2, FEM1B, FEM1C, FERMT3, FEZ1, FGD2, FGF7P3, FGF7P6, FGF8, FGF9, FHIP2A, FHIT, FHOD1, FIBP,
FITM2, FKBP14, FKBP15, FKBP1A, FKBP1A-SDCBP2, FKBP3, FLCN, FLJ32224, FLJ33065, FLJ35390, FLJ36000, FLJ37035, FLJ40852, FLYWCH2, FMC1, FMR1, FN3KRP, FNDC11, FNDC3A, FNDC3B, FNIP1, FNTA, FOS, FOSB, FOSL1,
FOSL2, FOXA3, FOXJ2, FOXK1, FOXRED1, FPGT, FPGT-TNNI3K, FRA10AC1, FRAT1, FRAT2, FRG1, FRG1BP, FRMD6-AS1, FSAF1, FSCN1, FSD1L, FSIP1, FTL, FTO, FUCA1, FUCA2, FUS, FUT2BP, FUT4, FUZ,
FXYD5, FYCO1, G0S2, G2E3, G3BP2, G6PC3, G6PD, GAB1, GABRE, GADD45A, GADD45GIP1, GAK, GALE, GALK2, GALNS, GALNT4, GALNT7, GALT, GAPDH, GARRE1, GARS1, GART, GAS5, GATAD1, GATC,
GATD3, GBA1, GBF1, GBP4, GBP6, GCAT, GCC1, GCC2, GCDH, GCFC2, GCN1, GCNT1, GCNT2, GCSAM, GDAP2, GDE1, GDF15, GDF9, GDI2, GEM, GEMIN5, GEMIN8, GEMIN8P4, GEN1, GET1,
GET3, GET4, GFER, GFI1, GFM2, GGACT, GGCT, GGCX, GHDC, GID4, GIGYF2, GIN1, GINM1, GINS3, GINS4, GIT2, GLB1, GLB1L, GLCCI1, GLI4, GLIDR, GLIPR1L2, GLMP, GLO1, GLOD4,
GLS, GLT8D1, GLYCTK, GLYR1, GM2A, GMCL1, GMFB, GMFG, GMIP, GMPR, GNA15, GNAI3, GNB1L, GNB2, GNGT2, GNL2, GNPAT, GNPDA1, GNPTG, GNS, GOLGA1, GOLGA2P10, GOLGA4, GOLIM4, GOLPH3L,
GOLT1A, GON4L, GON7, GOPC, GORAB, GORASP1, GOSR1, GOT1, GOT2, GPALPP1, GPAM, GPAT4, GPATCH2, GPATCH2L, GPATCH3, GPATCH4, GPATCH8, GPCPD1, GPER1, GPN2, GPR108, GPR171, GPR18, GPR180, GPR183,
GPR63, GPR85, GPSM2, GPX4, GRIN2A, GRIPAP1, GRPEL1, GRPEL2, GRSF1, GSK3B, GSPT2, GSR, GSS, GSTA4, GSTCD, GSTK1, GSTM4, GSTT1, GTF2A1, GTF2A2, GTF2B, GTF2F1, GTF2F2, GTF2H2, GTF2H2B,
GTF2H2C, GTF2H2C_2, GTF2H3, GTF2IRD2, GTF2IRD2B, GTF3C2, GTPBP10, GTSE1, GTSE1-DT, GTSF1, GUCY1B1, GUF1, GUK1, GUSB, GUSBP1, GUSBP11, GUSBP15, GUSBP2, GUSBP3, GUSBP4, GUSBP9, GYPC, GZMM, H1-10, H1-10-AS1,
H1-2, H1-3, H1-4, H1-5, H2AB1, H2AB2, H2AB3, H2AC11, H2AC12, H2AC13, H2AC14, H2AC15, H2AC16, H2AC17, H2AC18, H2AC19, H2AC20, H2AC21, H2AC4, H2AC6, H2AC8, H2BC10, H2BC11, H2BC12, H2BC13,
H2BC14, H2BC15, H2BC17, H2BC18, H2BC20P, H2BC21, H2BC4, H2BC5, H2BC6, H2BC8, H2BC9, H2BP1, H3C10, H3C12, H3C13, H3C14, H3C15, H3C7, H3C8, H4C1, H4C11, H4C12, H4C13, H4C14, H4C15,
H4C3, H4C4, H4C5, H4C8, H4C9, HAAO, HADH, HADHA, HADHB, HAGH, HARBI1, HARS1, HARS2, HAUS1, HAUS2, HAUS3, HAUS5, HAUS8, HAVCR2, HAX1, HBA1, HBD, HBS1L, HCCS, HCFC1,
HCFC1R1, HCFC2, HCG11, HDAC1, HDAC2, HDAC7, HDDC3, HDHD2, HEATR1, HEBP2, HECA, HELB, HELQ, HEMK2, HEPH, HERC2P3, HERC2P7, HERC5, HERPUD1, HERPUD2, HES1, HEXA, HEXA-AS1, HEXB, HEXIM1,
HEY2, HGS, HIBADH, HIF1A, HIF1AN, HIGD2A, HILPDA, HINFP, HINT1, HINT2, HINT3, HIRIP3, HIVEP1, HIVEP2, HLA-DPB2, HLA-DQA1, HLA-DRB5, HLA-E, HLA-H, HMGB1, HMGB2, HMGB3, HMGCL, HMGCS1, HMGN5,
HMOX1, HMSD, HNRNPA1, HNRNPA1L2, HNRNPA2B1, HNRNPAB, HNRNPF, HNRNPH1, HNRNPH2, HNRNPLL, HNRNPUL1, HOXA1, HOXB4, HOXB6, HOXB9, HPF1, HPS1, HPS3, HPS5, HPS6, HS1BP3, HSD17B11, HSD3B7, HSDL1, HSDL2,
HSF2BP, HSP90AB1, HSPA13, HSPA2, HSPA4, HSPA5, HSPA9, HSPB1, HSPBAP1, HSPE1, HSPE1-MOB4, HTT-AS, HUS1, HVCN1, HYAL2, IARS1, IBA57, ICAM1, ICAM2, ICAM3, ICE2, ID1, IDH2, IDH3B, IDH3G,
IDI1, IDS, IDUA, IER2, IER3IP1, IER5, IER5L, IFI27L1, IFI30, IFI44L, IFNA2, IFNGR1, IFRD2, IFT122, IFT172, IFT20, IFT22, IFT25, IFT38, IFT43, IFT46, IFT52, IFT56, IFT57, IFT70A,
IFT80, IFT81, IFTAP, IGBP1, IGF2BP1, IGFLR1, IGHMBP2, IK, IKZF3, IKZF4, IL10RA, IL12A, IL12RB1, IL15, IL17RA, IL21R, IL32, IL3RA, IL4I1, IL6R, ILDR1, ILF2, ILK, IMMP1L, IMP3,
IMPA1, IMPDH2, INAVA, INIP, INO80D, INO80E, INPP5B, INPP5K, INSIG1, INSIG2, INSYN2B, INTS1, INTS12, INTS13, INTS14, INTS4P1, INTS7, INTS9, INTU, INVS, IPO11, IPO4, IPO8, IPO9, IPPK,
IQCB1, IQCC, IQCH, IQGAP3, IRAG1-AS1, IRAK3, IRF2, IRF7, IRF9, IRS2, ISG15, ISG20, IST1, ITCH, ITGA1, ITGA4, ITGAL, ITGB1, ITGB1BP1, ITGB3BP, ITGB7, ITPKC, ITPR1, ITPR2, IZUMO4,
JADE1, JAK1, JAK2, JAK3, JAML, JCHAIN, JMJD1C, JMJD4, JMJD8, JPT1, JPT2, JPX, JRK, JRKL, JTB, JUNB, JUND, KANSL2, KANSL3, KAT2B, KAT5, KAT7, KAT8, KATNBL1, KATNIP,
KAZALD1, KBTBD4, KBTBD7, KCNAB2, KCNJ2, KCNK5, KCNQ1OT1, KCTD16, KCTD18, KCTD2, KCTD20, KCTD5, KCTD9, KDELR2, KDM1A, KDM1B, KDM3A, KDM3B, KDM4A, KDM4B, KDM4C, KDM5A, KDM5B, KDM5C, KDM6A,
KHDRBS1, KHNYN, KIAA0040, KIAA0586, KIAA0753, KIAA1191, KIAA1586, KICS2, KIF11, KIF16B, KIF18A, KIF21A, KIF22, KIF23, KIF24, KIF2C, KIF3B, KIF4A, KIFAP3, KIFBP, KIN, KLC2, KLF12, KLF6, KLHL12,
KLHL17, KLHL20, KLHL21, KLHL23, KLHL24, KLHL27, KLHL28, KLHL7, KLHL8, KLLN, KMT2E, KMT2E-AS1, KNTC1, KPNA2, KPNA6, KPNB1, KRABD4, KRABD5, KRAS, KRI1, KRT19, KRT8, KSR1, KTN1, KTN1-AS1,
KXD1, KYNU, L3MBTL2, LAGE3, LAMP1, LAMP2, LAMTOR1, LAMTOR2, LANCL1, LANCL2, LAP3, LAPTM4A, LARP1B, LARP4, LARS1, LARS2, LATS1, LAX1, LBH, LBX2, LCA5, LCK, LCLAT1, LCMT2, LCP1,
LDAH, LDB1, LDHA, LDLR, LEF1, LEMD3, LENG1, LEO1, LETM1, LETM2, LGALS1, LGALS9C, LGR4, LHFPL1, LHFPL6, LIAS, LIG4, LILRB1, LILRB4, LIME1, LIMS3, LIMS3-LOC440895, LIMS4, LIN52, LIN54,
LINC-PINT, LINC00052, LINC00235, LINC00240, LINC00273, LINC00336, LINC00494, LINC00520, LINC00891, LINC00921, LINC01011, LINC01138, LINC01465, LINC01547, LINC02913, LINC03040, LIPH, LIPT1, LITATS1, LIX1L, LLPH, LMAN2, LMBR1L, LMBRD2, LMLN,
LMNA, LMNB1, LNPEP, LNPK, LOC100125556, LOC100128164, LOC100128398, LOC100128788, LOC100129196, LOC100129518, LOC100129794, LOC100129858, LOC100129917, LOC100129961, LOC100130000, LOC100130451, LOC100130581, LOC100130691, LOC100130855, LOC100131060, LOC100131234, LOC100131564, LOC100132111, LOC100132247, LOC100132273,
LOC100132352, LOC100132356, LOC100132707, LOC100132741, LOC100132891, LOC100133091, LOC100133445, LOC100133612, LOC100133920, LOC100134229, LOC100190939, LOC100190986, LOC100270746, LOC100271836, LOC100272228, LOC100286793, LOC100287015, LOC100287042, LOC100287765, LOC100288069, LOC100288181, LOC100288428, LOC100288778, LOC100288842, LOC100288846,
LOC100289341, LOC100289361, LOC100289509, LOC100499177, LOC100499227, LOC100505549, LOC100505583, LOC100505622, LOC100505676, LOC100505687, LOC100505746, LOC100505761, LOC100505783, LOC100505826, LOC100505854, LOC100505894, LOC100506012, LOC100506033, LOC100506207, LOC100506305, LOC100506469, LOC100506649, LOC100506668, LOC100506713, LOC100506746,
LOC100506801, LOC100506810, LOC100506844, LOC100506866, LOC100506990, LOC100507156, LOC100507246, LOC100507266, LOC100507346, LOC100507564, LOC100507600, LOC100616530, LOC100630918, LOC143666, LOC144486, LOC145783, LOC147727, LOC147804, LOC148189, LOC149086, LOC150197, LOC150776, LOC151534, LOC154761, LOC202781,
LOC219731, LOC253039, LOC254128, LOC256880, LOC257358, LOC257396, LOC283050, LOC283104, LOC283710, LOC283922, LOC284215, LOC284801, LOC285074, LOC285441, LOC285972, LOC338739, LOC387723, LOC387895, LOC388152, LOC388553, LOC388796, LOC389247, LOC399815, LOC400236, LOC400657,
LOC400950, LOC401109, LOC401397, LOC401463, LOC401980, LOC402160, LOC440131, LOC440288, LOC440354, LOC440356, LOC440944, LOC441242, LOC442421, LOC541471, LOC595101, LOC613037, LOC63930, LOC641298, LOC642236, LOC642846, LOC642852, LOC645166, LOC645212, LOC645431, LOC645513,
LOC645676, LOC646851, LOC650368, LOC652276, LOC727849, LOC728066, LOC728175, LOC728190, LOC728613, LOC728752, LOC728855, LOC728875, LOC729444, LOC730091, LOC731275, LOC79015, LOC81691, LOC91450, LOC93622, LOC96610, LOH12CR2, LONP2, LPAR1, LPGAT1, LPIN1,
LPXN, LRCH3, LRCH4, LRIF1, LRIG2, LRPPRC, LRR1, LRRC14, LRRC20, LRRC27, LRRC37A3, LRRC37BP1, LRRC40, LRRC41, LRRC47, LRRC49, LRRC57, LRRC58, LRRC59, LRRC61, LRRC70, LRRC8B, LRRC8C-DT, LRRCC1, LRRIQ1,
LRRIQ3, LRRK2, LRSAM1, LRWD1, LSG1, LSM1, LSM3, LSM4, LSM7, LSP1, LSR, LTAP1, LTK, LTN1, LUC7L, LUC7L2, LUC7L3, LURAP1, LUZP1, LUZP6, LY9, LYAR, LYL1, LYPLA1, LYRM1,
LYRM7, LYSET, LYSMD1, LYSMD3, LZTFL1, LZTR1, M6PR, MACC1, MAD1L1, MADD, MAEA, MAFF, MAFG-AS1, MAGEF1, MAGOH, MAGOHB, MAK16, MALAT1, MAN1A1, MAN1B1, MANBAL, MAOA, MAP1LC3B, MAP1LC3B2, MAP2K5,
MAP3K11, MAP3K20, MAP3K7, MAP4, MAP4K1, MAP4K5, MAP7D1, MAP9, MAPK14, MAPK8IP3, MAPKAP1, MAPKBP1, MARCHF3, MARCHF5, MARCHF7, MARCHF8, MARCKS, MARCKSL1, MARF1, MARK3, MARS1, MASTL, MAT2A, MAVS, MBD2,
MBD3, MBD5, MBD6, MBIP, MBLAC1, MBLAC2, MBNL2, MBP, MBTD1, MBTPS2, MCFD2, MCL1, MCM2, MCM4, MCM8, MCPH1, MCRIP2, MCTS2, MCUB, MCUR1, MDH1, MDH2, MDM2, MDN1, MECR,
MED1, MED10, MED17, MED18, MED20, MED25, MED28, MED4, MED8, MED9, MEGF9, MELTF, MEMO1, MEPCE, MESD, METTL14, METTL15, METTL18, METTL25, METTL27, METTL2A, METTL2B, METTL4, METTL5, METTL8,
MFAP3, MFHAS1, MFN1, MFNG, MFSD1, MGAT2, MGC16703, MGRN1, MGST3, MIA2, MIB2, MICU1, MICU2, MID1IP1, MIEF1, MIEN1, MIER3, MIF4GD, MIGA1, MIIP, MIMS1, MINDY1, MINDY3, MINK1, MIOS,
MIPEP, MIR1184-1, MIR1184-2, MIR1184-3, MIR1260B, MIR1292, MIR142, MIR1538, MIR1539, MIR155, MIR191, MIR196A1, MIR1973, MIR210, MIR210HG, MIR2110, MIR3143, MIR3175, MIR3180-1, MIR3180-2, MIR3180-3, MIR3180-4, MIR3188, MIR3191, MIR3648-1

Gene set: EP300 GM12878 hg19
